GO term: mitotic actomyosin contractile ring contraction
Species: Candida dubliniensis CD36
Database: Gene Ontology annotations
Description: Any actomyosin contractile ring contraction that is involved in mitotic cell cycle.
Identifier: GO:1902404
Synonyms: contractile ring contraction involved in cell cycle cytokinesis involved in mitotic cell cycle; cytokinesis, actomyosin ring contraction involved in mitotic cell cycle; mitotic actomyosin contractile ring constriction
Parent terms: is a actomyosin contractile ring contraction; is a mitotic cytokinetic process
Aspect: biological process
Evidence codes: IEA electronic annotation

Genes annotated directly: acts upstream of or within, IEA (4):
- CD36_26170 (uncharacterized protein)
- CD36_41840 (F-actin-capping protein subunit beta)
- TPM2 (tropomyosin)
- CD36_06270 (uncharacterized protein)
